# regulation of RNA splicing (GO:0043484)

Organism: Caenorhabditis elegans
Source: WormEnrichr library GO Biological Process AutoRIF
Set type: genes linked to the term through PubMed papers that mention both

Genes (93):
- unc-32 (V-type proton ATPase 116 kDa subunit a 1)
- hrde-1 (Argonaute protein hrde-1)
- hrpf-1 (RRM domain-containing protein)
- smu-2 (Smu-2 suppressor of mec-8 and unc-52 protein)
- mgl-2 (G-protein coupled receptors family 3 profile domain-containing protein)
- lin-35 (Retinoblastoma-like protein homolog lin-35)
- ego-1 (RNA-directed RNA polymerase)
- fbf-1 (Fem-3 mRNA-binding factor 1)
- cha-1 (Choline O-acetyltransferase)
- rpl-8 (Large ribosomal subunit protein uL2)
- daf-2 (Insulin-like receptor subunit beta;Protein kinase domain-containing protein;receptor protein-tyrosine kinase)
- mab-9 (T-box protein 12)
- lin-41 (Protein lin-41)
- emb-4 (AAA_12 domain-containing protein;DNA2/NAM7 helicase-like C-terminal domain-containing protein;Intron-binding protein aquarius)
- cacn-1 (Splicing factor Cactin)
- fox-1 (Sex determination protein fox-1)
- ceh-14 (LIM/homeobox protein ceh-14)
- egl-1 (Programmed cell death activator egl-1)
- fem-3 (Sex-determination protein fem-3)
- sup-12 (RRM domain-containing protein)
- sma-9 (Transcription factor sma-9)
- unc-55 (Nuclear hormone receptor unc-55)
- mgl-1 (G-protein coupled receptors family 3 profile domain-containing protein;putative metabotropic glutamate receptor mgl-1)
- skp-1 (mammalian SKIP (Ski interacting protein) homolog)
- exc-7 (RRM domain-containing protein)
- xol-1 (XO lethal protein 1)
- unc-62 (Homeobox protein unc-62)
- skn-1 (BZIP domain-containing protein;Protein skinhead-1)
- cdk-1 (Cyclin-dependent kinase 1)
- let-2 (Collagen alpha-2(IV) chain)
- tos-1 (Target Of Splicing)
- frh-1 (Frataxin, mitochondrial)
- gar-3 (Muscarinic acetylcholine receptor gar-3)
- mgl-3 (G-protein coupled receptors family 3 profile domain-containing protein)
- egl-15 (Myoblast growth factor receptor egl-15;receptor protein-tyrosine kinase)
- bir-1 (Chromosomal passenger complex protein bir-1)
- grld-1 (RRM domain-containing protein)
- mrpl-36 (Ribosomal protein)
- oma-2 (CCCH-type zinc finger protein oma-2)
- unc-54 (Myosin-4)
- mec-8 (RRM domain-containing protein)
- syd-9 (Zinc finger protein syd-9)
- hrpr-1 (RRM domain-containing protein)
- pie-1 (Pharynx and intestine in excess protein 1)
- rnp-2 (RRM domain-containing protein)
- myo-3 (Myosin-3)
- mec-2 (Band 7 domain-containing protein;Mechanosensory protein 2)
- F46C5.9 (WD_REPEATS_REGION domain-containing protein)
- stip-1 (Septin and tuftelin-interacting protein 1 homolog;Tuftelin interacting protein N-terminal domain-containing protein)
- unc-13 (Phorbol ester/diacylglycerol-binding protein unc-13;Protein kinase C)
- F15E6.3 (Glycine-rich cell wall structural protein)
- wdr-23 (DDB1- and CUL4-associated factor 11 homolog)
- dhc-1 (Dynein heavy chain, cytoplasmic)
- par-5 (14-3-3 domain-containing protein;14-3-3-like protein 1)
- lev-11 (Levamisole resistant protein 11;Tropomyosin;Tropomyosin isoforms a/b/d/f;Tropomyosin isoforms c/e)
- uaf-1 (Splicing factor U2AF 65 kDa subunit)
- gld-1 (Female germline-specific tumor suppressor gld-1)
- daf-16 (Forkhead box protein O)
- sfa-1 (Branchpoint-bridging protein)
- cdc-25.3 (M-phase inducer phosphatase cdc-25.3)
- smu-1 (Smu-1 suppressor of mec-8 and unc-52 protein)
- ins-7 (Insulin-like peptide 7;putative insulin-like peptide beta-type 4)
- spk-1 (Serine/threonine-protein kinase spk-1)
- sym-2 (RNA-binding protein sym-2;RRM domain-containing protein)
- lim-7 (LIM/homeobox protein lim-7)
- sig-7 (Peptidyl-prolyl cis-trans isomerase sig-7)
- unc-52 (Basement membrane proteoglycan;Basement membrane-specific heparan sulfate proteoglycan core protein;Ig-like domain-containing protein)
- drh-3 (Helicase ATP-binding domain-containing protein)
- fog-1 (RRM domain-containing protein)
- unc-64 (Syntaxin-1A homolog)
- unc-75 (RRM domain-containing protein)
- nhr-23 (Nuclear hormone receptor family member nhr-23)
- pop-1 (Protein pop-1)
- rnp-1 (RNA-binding protein rnp-1)
- pha-4 (Defective pharyngeal development protein 4)
- unc-93 (Putative potassium channel regulatory protein unc-93)
- fbf-2 (Fem-3 mRNA-binding factor 2)
- zfp-2 (Zinc finger protein zfp-2)
- let-363 (Target of rapamycin homolog)
- rrf-3 (RNA-directed RNA polymerase)
- mab-3 (Protein male abnormal 3)
- kin-1 (cAMP-dependent protein kinase catalytic subunit)
- xpb-1 (General transcription and DNA repair factor IIH helicase/translocase subunit XPB)
- eri-1 (3'-5' exonuclease eri-1)
- oma-1 (CCCH-type zinc finger protein oma-1)
- pdfr-1 (Calcitonin receptor-like protein 1)
- slo-1 (BK channel;Calcium-activated potassium channel slo-1)
- unc-60 (Actin-depolymerizing factor 2)
- hsp-70 (Heat shock protein 70)
- psf-1 (putative DNA replication complex GINS protein PSF1)
- hlh-8 (Twist-related protein)
- glr-1 (Glutamate receptor 1)
- pdf-1 (Pigment dispersing factor homolog pdf-1)
